GO term: guanyl nucleotide exchange factor activator activity
Species: Macaca mulatta
Database: Gene Ontology annotations
Description: Binds to and increases the activity of a guanyl nucleotide exchange factor.
Identifier: GO:0160124
Parent terms: is a enzyme activator activity
Aspect: molecular function
Evidence codes: IEA electronic annotation

Genes annotated directly (1):
- ELMO1 (engulfment and cell motility 1): enables, IEA

Genes annotated directly: contributes to, IEA (4):
ATP6V0D1, ATP6V1E1, ATP6V1D, ATP6AP1
